microRNA set: Gm11545
Species: Mus musculus
Database: miEAA, miRTarBase mature

microRNAs (5):
- mmu-miR-292a-5p
- mmu-miR-101c
- mmu-miR-3082-3p
- mmu-miR-3102-3p
- mmu-miR-290a-5p
